Disease: congenital nervous system abnormality
Species: Homo sapiens
Database: Rat Genome Database disease ontology annotations
Identifier: DOID:2490
Synonyms: congenital neurologic anomaly
Parent terms: is a physical disorder; is a nervous system disease
Child terms with annotated genes: lissencephaly (79); periventricular nodular heterotopia (21); anencephaly (16); neurodevelopmental disorder with structural brain abnormalities and craniofacial abnormalities (1); progressive microcephaly with simplified gyral pattern and cerebellar hypoplasia (1); subcortical band heterotopia (4); tubulinopathy (2); microcephaly (818); holoprosencephaly (43); ECTODERMAL DYSPLASIA WITH FACIAL DYSMORPHISM AND ACRAL, OCULAR, AND BRAIN ANOMALIES (1)
Further genes annotated only to more specific terms: 910
Evidence codes: ISS sequence or structural similarity

Genes annotated directly (1):
- EML1 (EMAP like 1): ISS from MouseDO
